# GO0004983 neuropeptide y receptor activity

Organism: Mus musculus
Source: miEAA, miRWalk GO mature

microRNAs (3):
mmu-miR-19b-3p, mmu-miR-301b-3p, mmu-miR-124-3p
